GO term: negative regulation of Arp2/3 complex-mediated actin nucleation
Species: Saccharomyces cerevisiae S288C
Database: Gene Ontology annotations
Description: Any process that stops, prevents, or reduces the frequency, rate or extent of actin nucleation mediated by the Arp2/3 complex and interacting proteins.
Identifier: GO:0034316
Parent terms: is a regulation of Arp2/3 complex-mediated actin nucleation; is a negative regulation of actin nucleation
Regulates: negatively regulates Arp2/3 complex-mediated actin nucleation
Aspect: biological process
Evidence codes: IBA biological aspect of ancestor; IDA direct assay; IEA electronic annotation; IMP mutant phenotype; IPI physical interaction

Genes annotated directly (7):
- AIM7 (Aim7p): involved in, IDA PMID:20362448; IBA
- BBC1 (Bbc1p): involved in, IDA PMID:12814545
- CRN1 (coronin): involved in, IDA PMID:12499356; IMP PMID:12499356; IDA PMID:21454476
- LSB1 (Lsb1p): involved in, IDA PMID:23577202; IPI with LAS17 PMID:23577202; IEA
- PIN3 (Pin3p): involved in, IDA PMID:23577202; IPI with LAS17 PMID:23577202; IEA
- SLA1 (cytoskeletal protein-binding protein SLA1): involved in, IDA PMID:12814545; IMP PMID:12814545; IDA PMID:22973053; IPI with LAS17 PMID:22973053
- SLA2 (Sla2p): involved in, IDA (has input PAN1) PMID:17151356
